# BL1009 (FKBP15)

Organism: Homo sapiens
Source: Harmonizome dataset NURSA Protein Complexes
Set type: protein complex
Association: protein-protein complex associations by identification of protein in complex recovered using IP-MS
Measurement: protein complex by immuno-precipitation followed by mass spectrometry

Genes (130):
ACAP2 ACTB ACTG1 ACTG2 AHNAK ALDOA ANXA2 ATF7IP CACUL1 CC2D1A CCAR2 CCT2 CCT3 CCT4 CCT7 CCT8 CLASP2 CLTC CNOT1 CNOT7 CNOT9 CSE1L CSNK2A2 DARS1 DCD
DDB1 DDIT4 DDX17 DDX39A DDX3X DNM2 DNM3 DOCK2 DSP EEF1A1 EEF1A2 EIF4A2 EIF4A3 EIF4G1 ENO1 EPRS1 ERICH3 FHL3 FKBP15 FLNA GAPDH GCC2 GCN1 GEMIN5 GPI
HNRNPK HNRNPU HSP90AA1 HSP90AB1 HSPA1A HSPA1B HSPA1L HSPA2 HSPA5 HSPA6 HSPA8 HSPB1 HSPD1 IARS1 IPO5 IQGAP1 KHSRP KIF11 KPNA6 LARS1 LMNA MAP7 MDC1 MKI67 NDRG1
NHP2 NUCLEOLIN NUMA1 OXSR1 PCBP1 PCBP2 PCBP3 PCMT1 PCYT1B PHGDH POLR1C PPFIBP1 PRDX1 PRKAR2A RAB33B RARS1 RBM26 RFC2 RFC4 RIF1 RPL10A RPL11 RPLP0 RPLP2 RUVBL1
RUVBL2 SEC16A SF3B3 SMARCE1 SNX16 TNPO1 TOP2A TOP2B TPI1 TPR TRIM21 TRIP13 TRMO TUBA1B TUBA3E TUBA4A TUBAL3 TUBB TUBB2A TUBB3 TUBB4B TUBB6 UBAP2L UBQLN2 UGT1A3
VIM WASHC5 YWHAG YWHAQ YWHAZ
